Gene set: Antibiotic-associated diarrhea
Species: Homo sapiens
Database: Enrichr library DisGeNET
Set type: genes associated with a disease
Resource: https://www.disgenet.org

Genes (13):
MBL3P, NAP1L1, NAPSA, CXCL8, CPB2, TRMO, CRHR2, TAB3, CCL2, MBL2, AZI2, NAA25, NCKAP1
